Organism: Mus musculus
Source: MouseCyc, ConsensusPathDB

Genes (3):
- Dpyd (dihydropyrimidine dehydrogenase)
- Dpys (dihydropyrimidinase)
- Upb1 (ureidopropionase, beta)

Pathway: uracil degradation II (reductive)
